# Hypophosphatasia

Organism: Homo sapiens
Source: Enrichr library DisGeNET
Set type: genes associated with a disease
Resource: https://www.disgenet.org

Genes (19):
ALPL, ALPP, ASRGL1, ATHS, ATRNL1, BGLAP, CCL27, FGFR3, NAT10, P2RX7, PDLIM3, PDXP, PIGT, PLP1, PRDX5, PTHLH, SFTPB, SLPI, TNS1
